ZNF608 (zinc finger protein 608)
Homo sapiens, ChEA3, ARCHS4 co-expression library

Content: the 300 genes whose expression follows the factor's most closely across public RNA-seq samples

Co-expressed genes (300):
RBFOX2, NREP, TUBB2B, DPYSL3, DPYSL5, ZNF532, CDH2, FNBP1L, CRMP1, AUTS2, TUBA1A, MAP2, NCAM1, ADGRL2, CECR2, MAP1B, KIF1B, CEP170, RCOR2, PTPRS, FZD3, ZFHX4, TTC3, AFDN, MYH10,
MAP6, MAGED4B, PTPN13, PTPRD, ABI2, RUFY3, MYEF2, TMEFF1, PHF21B, ZNF618, ROBO1, VANGL2, ST8SIA2, SALL2, SDK2, MPDZ, SEPTIN3, IL17RD, ACVR2B, TUBB3, TCAF1, TENM4, DPYSL4, CRACD, GREB1L,
MEX3A, NEO1, GPC2, MARCKSL1, KDM5B, SEMA6A, LRRN1, INA, KIF5C, POU3F3, NINL, ADGRL3, CELF3, TRIM2, KIDINS220, CACHD1, CHD7, GTF2I, PCBP4, NKAIN1, CBX5, ZNF462, ALMS1, SOX11, SBK1,
ZNF423, TENM3, GLI3, AGAP1, CSRNP3, RERE, FBN3, DCHS1, PRTG, GDF11, IGF2BP1, BPTF, STOX2, CLASP2, CLASP1, MLLT11, TNKS, KIAA0408, MSANTD3-TMEFF1, PTPRG, MAP4K4, SCRT2, CAMSAP1, CTNNA2, CNTFR,
PRRC2B, PCLO, CDON, CRB2, STMN4, TP53BP1, CBX1, TMEM178B, PBX1, TUB, ZIC1, TUBB, ATAT1, TAGLN3, FAM171A2, CASK, NLGN2, DCC, KIAA1549, ELAVL4, BCL9, ROBO2, OAZ1, MTCL3, NBEA,
ANK2, IGLON5, CHD4, DBN1, PCDHB2, MACROH2A2, SALL1, SMARCC1, RND2, UNC13B, MAGED4, ARPC1B, ELAVL3, DZIP1, EIF4G3, DRAXIN, LRCH2, MAGI1, ARHGAP21, YLPM1, SMARCA4, STMN2, YWHAE, SCRN1, DCLK2,
NES, MIB1, CELSR3, CNTNAP2, HDAC2, MAGED1, TSPAN11, PGAP1, ARHGAP35, DCLK1, FAT3, IGFBPL1, GRIK5, NOVA1, ILDR2, DISP3, IGF2BP2, TET1, NIPSNAP1, TAGLN2, EFS, MSI2, WSB1, EMP3, PEG10,
PFN2, ANXA11, ZNF704, MATCAP1, PIK3R3, B2M, MAPK10, ADAMTS7, SOX12, BAZ2B, SOX2, EBF3, ZC3H13, KIF21A, LRP6, CYBA, HIP1, PNMA8A, ZNF521, AGPAT4, MARCHF6, ADD2, ENAH, USP22, VAMP8,
DACH1, POU3F2, TEAD2, TRIM36, CCDC88A, MAPK8, CADM1, BOC, PRR13, UCHL1, DCX, TAOK1, DENND5B, PFN1, IGDCC3, KLHL23, MEX3B, GRIA1, DTX4, MID1, APC2, ATCAY, GAP43, SETD5, PCDHGB6,
ARK2C, CCDC136, CACNG7, GNG2, HMGCR, NR2F1, HCN4, EFNB2, QKI, MYL12A, WDFY3, NAV1, QSER1, EPHA7, WNK3, PLP2, FXYD6, AFF2, RAC2, ARVCF, B4GALNT4, IGSF3, GSTA4, ELAVL2, OSTF1,
SYT11, ARPC4, NYNRIN, FXYD5, GOLGA2P7, NDN, HLA-E, EPHB2, NSG2, FIGN, SMO, GIGYF2, POU2F1, NMNAT2, COL4A5, PAFAH1B1, GSK3B, ANKRD50, ANKRD13B, TSPO, TMSB15A, RHOG, CNTN2, CTNND2, APC,
MYT1, PKIA, SOX1, TSPAN18, TIA1, CKAP5, PLPPR3, PBRM1, HNRNPA1, S100A11, HCLS1, BICD1, TMEM35A, HSDL1, PLEKHG4B, TUBB2A, XPR1, SDK1, ZC2HC1A, NOVA2, LLGL1, MEIS2, KIF3C, EPHA5, LCP2
